Organism: Homo sapiens
Source: ChEA3 tissue library, breast
Content: genes co-expressed with the factor in samples of this tissue

Co-expressed genes (300):
SON CTD-2062A1.2 TEX29 AC130360.7 NOD2 NWD1 RP11-673E1.3 RPL31P58 CTD-2576D5.2 FCF1P1 AC007327.6 SLC41A1 RELL1 RP1-179N16.3 CTD-2576D5.3 ENO1P2 FCHSD1 JOSD1 ATP5MFP6 FAR1P1 PTGER3 SERPINB9 SPATA31G1 RC3H1 NBPF8
IDI2 DLGAP2 FRAT1 RP11-723C11.2 DLG2 SNRPFP2 AL353898.1 RPL23AP6 RP11-163E9.2 RPL23AP64 PCDHA3 KBTBD6 PDXDC1 RP11-680E19.2 MAP6D1 ZNF394 RTP1 RP11-334A14.2 LURAP1L RP11-115C21.4 EOMES NAGLU VPS26B POLDIP3 PRLR
RP11-1174L13.2 PNRC2 DNAJB13 RPS20P15 GU182351.11 OGFOD3 FDPSP4 CCDC197 UBE2D3P2 PGCKA1 RP11-525G12.1 EDRF1 MCCC1 FHIP1B RP11-678L1.1 BNIPL KIR2DL4 TIMM9P1 PANO1 MARS1 HCG4P8 SLC40A1 RPL21P134 WWC3 PAK2
RP11-409K20.7 TENM3 KCNK2 AC016831.3 XG EDN1 RNF166 FAM117A PGR NLRP6 ANKRD18CP PCDHB17P ING3 CTD-2102P23.1 NCAM2 MTMR14 MPP7 PPP4R4 RAB18 SPATA24 C12orf43 PCDHB8 GHR PDXDC2P MED13L
SORL1 ERVV-2 CPAMD8 ABCC6P1 CTD-2525I3.8 BKGD RXFP4 HFE L3MBTL3 TRBV4-1 RP11-575N15.1 SNX19 AURKC PCDHA1 LMLN ZNF736 RPS24P14 AC060834.2 CAVIN4 REEP5 PCP4L1 NPEPPS CANT1 TMEM45B ANXA6
QRSL1P3 RP1-145M24.1 RP11-225N10.3 ACOT1 PCDHGA7 NDUFB8 RP11-7F17.1 PLEKHG4B PPP1R16B ICOS NFRKB TRPV6 MTCO2P32 CTD-3105H18.14 SOD3 UBR5 SAXO2 CYFIP2 AMZ2P2 RWDD4P1 VPS8 VEPH1 RPL7L1P3 XXBAC-BPG248L24.12 TMEM268
RP11-330H6.5 SETP17 GGT6 OTUD5 TIRAP RUBCN PHF20 BNIP3P30 RP11-93O14.1 HNRNPCP4 KAZALD1 SUMO2P12 SUOX TNIK RP11-478B11.2 GS1-124K5.10 PCDHA5 DVL3 RP11-382N13.4 GOLGA2P10 TTC14 SAV1 FYTTD1 CDK5RAP2 EIF4A2P4
USP54 FAM231B RP11-419C19.3 SERPINA6 WDR26 RP11-419C19.1 KLRC1 GFOD2 RP5-1132H15.3 RHOT1 ABCC6 ZNF727 TFRC KCNA3 PHOSPHO1 RNF216P1 TGFB3 TMEM139 CT45A3 ACOT4 GCK TUT4 CTSW HIF1AN BTG1
GPR107 SOWAHA ST14 GNLY OSBP ZBTB42 CCL3 MATN3 ANKRD22 FRG2 ERICH6 IL23A MDFIC SC5D ELK3 WBP1L ARFGEF1 RPS19P3 IARS2P1 OLFML3 TMPRSS13 RP4-575N6.2 RP11-175P13.3 CD69 ACOT6
GRPR ANO5 PCDHB13 CLDN1 SLC7A5P2 MT1A SLC2A13 PPP1R15A MARCHF8 GLB1 DGLUCY TRPS1 PGAM4P2 FYRD1 SEC62 PCDHB5 SYTL3 CTB-147C22.3 CARMIL2 AMMECR1 CT45A11P CH17-472G23.2 ZNF615 PXK RP11-241F15.10
RAB5B MFN1 CCER2 RP11-18O11.2 ACAD10 RP1-22N22.1 ELL3 PFN1P2 TTC17 RPS28 ELF5 AMZ1 LRRC37A4P TADA2B ARL4D CCDC28B ROR2 EIF4BP6 RP11-462B18.1 HOXC10 ADCY6 FOXRED1 SPTLC2 DUSP3 C2CD2L
FMN1 AC087163.2 RP11-119H12.5 TP53I3 ARHGEF38 AMD1P2 ODC1 DERA RPS15AP3 C17orf67 PTPN21 MINDY1 ZBTB44 FAR1 CEP126 MT1XP1 GDNF JMJD1C CBX3P3 SDHAP2 SRPRA RP11-159F24.2 ZNF831 C16orf54 SOX13

Transcription factor: SATB1 (SATB homeobox 1)
